# LINC01094 (long independently transcribed non-coding RNA 1094)

Organism: Homo sapiens
Source: LncTarD

Positively regulated targets (1):
- CHSY1 (chondroitin sulfate synthase 1): Malignant glioma, ceRNA(miR-224-5p), cell migration(+);cell invasion(+);cell growth(+); Clear cell renal cell carcinoma, ceRNA(miR-224-5p), cell growth(+);metastasis process(+); PMID 34716872, 31767633
